Transcription factor: Lmo2 (LIM domain only 2) (part 1 of 2)
Species: Mus musculus
Database: TFLink, small- and large-scale evidence

Targets (5373):
1700001O22Rik, 1700003F12Rik, 1700010B08Rik, 1700029H14Rik, 1700109H08Rik, 2010315B03Rik, 2310022A10Rik, 2310034G01Rik, 2310057M21Rik, 2410002F23Rik, 2410137M14Rik, 2610042L04Rik, 2810408A11Rik, 4930408O17Rik, 4930470P17Rik, 4930550C14Rik, 4930555F03Rik, 4932414N04Rik, 4933427D06Rik, 4933427D14Rik, 4933430I17Rik, 5730596B20Rik, 6030498E09Rik, 6820408C15Rik, 9030612E09Rik,
9130230L23Rik, 9230106D20Rik, A4gnt, A530016L24Rik, A730049H05Rik, A730061H03Rik, A930003A15Rik, Aadacl4, Aak1, Aamp, Aasdh, Aasdhppt, Abca16, Abca2, Abca4, Abca5, Abcb6, Abcb8, Abcc1, Abcc10, Abcc12, Abcc2, Abcc3, Abcc6, Abcc8,
Abcf1, Abcf3, Abcg3, Abcg8, Abhd11, Abhd15, Abhd16a, Abhd16b, Abhd4, Abhd6, Abi3, Abl2, Ablim1, Ablim2, Abr, Abraxas2, Abtb1, Abtb3, Acaa2, Acaca, Acad10, Acad12, Acap1, Acap3, Acbd4,
Acbd6, Accs, Accsl, Ackr1, Ackr4, Acly, Acmsd, Acot12, Acot2, Acot3, Acot5, Acot7, Acot8, Acox1, Acp2, Acp5, Acp6, Acrbp, Acsbg1, Acsf2, Acsl1, Acsl6, Acta1, Actb, Acte1,
Actg1, Actg2, Actl6a, Actn4, Actr2, Actr3, Acvr1, Acvr1b, Acvrl1, Acy3, Adam12, Adam17, Adam5, Adam7, Adam8, Adam9, Adamts3, Adamts6, Adamtsl3, Adamtsl4, Adamtsl5, Adap2, Adck2, Adck5, Adcy2,
Adcy7, Adcyap1r1, Add1, Add3, Adgra2, Adgrb1, Adgrb2, Adgrb3, Adgre5, Adgrg3, Adgrv1, Adh4, Adipor1, Adnp, Adora3, Adpgk, Adprh, Adprm, Adra1d, Adrb1, Adrb2, Adrm1, Adss1, Afg2a, Afp,
Agap3, Agbl2, Agbl5, Agfg2, Aggf1, Agl, Ago1, Agpat2, Agpat3, Agpat4, Agps, Agrn, Agtpbp1, Ahcyl1, Ahcyl2, Ahi1, Ahsa2, AI854703, Aif1, Aif1l, Aifm3, Aimp1, Aimp2, Aip, Airim,
Ajuba, Ak1, Ak4, Ak6, Akain1, Akap1, Akap10, Akap13, Akip1, Akirin1, Aknad1, Akp3, Akr1b1, Akr1b10, Akt1, Akt1s1, Akt2, Alas1, Aldh16a1, Aldh1l1, Aldh1l2, Aldh2, Aldh4a1, Aldh5a1, Aldh7a1,
Aldoa, Aldoc, Alg12, Alg2, Alg3, Alg9, Alkal1, Alkbh4, Alkbh5, Alkbh7, Alkbh8, Alox5, Aloxe3, Alpk2, Als2cl, Alyref, Alyref2, Ambp, Ambra1, Amdhd1, Amdhd2, Amer3, Amigo1, Amigo3, Amot,
Ampd1, Ampd2, Amt, Amz1, Amz2, Anapc11, Anapc15, Anapc5, Anapc7, Angpt1, Angpt2, Angpt4, Angptl3, Angptl4, Angptl8, Ank, Ank1, Ank3, Ankfy1, Ankle2, Ankrd13a, Ankrd13d, Ankrd16, Ankrd24, Ankrd35,
Ankrd39, Ankrd40, Ankrd42, Ankrd50, Ankrd53, Ankrd65, Anks1b, Anks3, Anks4b, Ankzf1, Anln, Ano1, Ano10, Ano2, Anp32a, Anp32e, Anxa2, Anxa2r2, Anxa3, Anxa4, Anxa6, Aoc1l3, Aoc3, Ap1b1, Ap1g2,
Ap2a1, Ap2a2, Ap2b1, Ap2m1, Ap2s1, Ap3b1, Ap3m1, Ap3s2, Ap4b1, Ap4e1, Ap4m1, Ap5b1, Ap5s1, Apbb1, Apbb2, Apcs, Apeh, Apex1, Apex2, Aph1a, Aph1b, Apip, Aplnr, Apoa4, Apobec3,
Apod, Apoh, Apol7a, Apon, Appl2, Aptx, Aqp2, Aqp6, Aqp7, Aqp9, Aqr, Arap1, Arap2, Arf1, Arf4, Arfgap2, Arfgap3, Arfip2, Arfrp1, Arhgap1, Arhgap10, Arhgap12, Arhgap20, Arhgap24, Arhgap25,
Arhgap27, Arhgap32, Arhgap4, Arhgap44, Arhgap45, Arhgap8, Arhgdig, Arhgef1, Arhgef10l, Arhgef16, Arhgef17, Arhgef19, Arhgef2, Arhgef40, Arhgef9, Arid1a, Arid1b, Arid5a, Arih1, Arih2, Arl10, Arl2, Arl4a, Arl4c, Arl4d,
Arl5b, Arl5c, Armc6, Armc9, Armh3, Arnt, Arpc1b, Arpc2, Arpc3, Arpp21, Arr3, Arrb1, Arrb2, Arrdc1, Arrdc2, Arrdc3, Arsa, Art1, Art3, Art4, Artn, Asap1, Asap3, Asb1, Asb10,
Asb18, Asb6, Asb7, Ash2l, Asic4, Aspg, Asphd1, Aspscr1, Astl, Astn1, Astn2, Asxl1, Asxl2, Asz1, Atad2, Atat1, Atcay, Ate1, Atf2, Atf3, Atf6b, Atf7, Atf7ip, Atg16l1, Atg16l2,
Atg2a, Atg3, Atg4c, Atg4d, Atg7, Atg9b, Atl2, Atosa, Atosb, Atp11a, Atp13a1, Atp1a1, Atp1b1, Atp1b2, Atp1b3, Atp2a3, Atp2b4, Atp4a, Atp5f1b, Atp5mc2, Atp5mc3, Atp5po, Atp6v0a1, Atp6v0a2, Atp6v0e,
Atp6v1a, Atp6v1f, Atp6v1g2, Atp8a2, Atp8b2, Atpaf2, Atrip, Atrn, Atrx, Atxn10, Atxn2, Atxn7l1, Aurkb, Auts2, Avp, Avpr1b, AW551984, Axdnd1, Axin2, Azin2, B230217C12Rik, B230307C23Rik, B2m, B3galt4, B3galt6,
B3glct, B3gnt5, B3gnt7, B3gnt9, B4galt3, B9d2, Baalc, Bach1, Bag5, Bahcc1, Baiap2l1, Baiap2l2, Bank1, Banp, Bard1, Batf, Baz2b, Bbc3, Bbip1, Bbs5, Bbs7, Bbs9, BC029722, BC034090, BC048507,
Bcan, Bcar1, Bcas3, Bcat1, Bcat2, Bccip, Bcl10, Bcl2, Bcl2l1, Bcl2l12, Bcl2l15, Bcl6, Bcl7a, Bcl7c, Bcl9, Bcl9l, Bclaf1, Bdkrb1, Bdkrb2, Bdnf, Bend3, Bend4, Bet1l, Bfar, Bhlha15,
Bhlhe23, Bhlhe40, Bhlhe41, Bicd2, Bicdl1, Bid, Birc2, Birc5, Birc6, Bivm, Blvra, Bmal1, Bmal2, Bmp1, Bmp2, Bmp4, Bmp5, Bmp6, Bnc2, Bnip1, Bok, Bola1, Bola3, Boll, Borcs5,
Borcs8, Bpifb3, Bpifb5, Bptf, Braf, Brap, Brd2, Brd3, Brd4, Brd7, Brd9, Brf1, Bricd5, Brme1, Brox, Brpf3, Brsk2, Brwd1, Bscl2, Bsdc1, Bsg, Btaf1, Btbd16, Btbd2, Btbd8,
Btg1c, Btg2, Btg3, Btnl1, Btrc, C1qbp, C1ql4, C1qtnf1, C1qtnf3, C1qtnf9, C2cd3, C3, C3ar1, C4bp, C8a, C8b, C8g, Ca13, Cabin1, Cabp1, Cabp2, Cabp4, Cabp7, Cacfd1, Cacna1a,
Cacna1b, Cacna1c, Cacna1h, Cacna2d3, Cacna2d4, Cacnb1, Cacnb2, Cacnb3, Cacnb4, Cactin, Cadps2, Calcoco1, Calcr, Cald1, Calhm5, Calm1, Calm2, Calm3, Calml3, Caln1, Calr, Calr3, Calr4, Camk1d, Camk1g,
Camk2n1, Camk2n2, Camkk2, Camsap1, Camta2, Cand1, Cant1, Canx, Cap2, Capn10, Capn12, Capn5, Capn7, Capn9, Capns1, Capza2, Capza3, Capzb, Card9, Carm1, Carmil1, Carns1, Cars1, Caskin2, Casp2,
Casr, Cass4, Cat, Catsper2, Catsper3, Catsperz, Cav1, Cbarp, Cbfa2t3, Cby1, Cc2d1a, Ccar2, Ccdc116, Ccdc117, Ccdc12, Ccdc121rt2, Ccdc121rt3, Ccdc138, Ccdc149, Ccdc150, Ccdc158, Ccdc159, Ccdc17, Ccdc177, Ccdc18,
Ccdc185, Ccdc186, Ccdc190, Ccdc201, Ccdc24, Ccdc33, Ccdc40, Ccdc47, Ccdc51, Ccdc54, Ccdc57, Ccdc61, Ccdc62, Ccdc69, Ccdc7b, Ccdc85a, Ccdc86, Ccdc88a, Ccdc88b, Ccdc9, Ccdc92, Ccdc9b, Ccl2, Ccl25, Ccl3,
Ccl6, Ccl9, Ccm2, Ccm2l, Ccn2, Ccn5, Ccna2, Ccnd1, Ccnd3, Ccng2, Ccnjl, Ccnt1, Ccnyl1, Ccr7, Ccr9, Ccrl2, Ccsap, Cct5, Ccz1, Cd151, Cd160, Cd164l2, Cd1d1, Cd2, Cd247,
Cd2bp2, Cd300e, Cd37, Cd4, Cd55, Cd59a, Cd63, Cd69, Cd84, Cd8a, Cda, Cdadc1, Cdan1, Cdc14a, Cdc14b, Cdc20, Cdc25a, Cdc25b, Cdc26, Cdc37l1, Cdc42bpa, Cdc42bpb, Cdc42ep3, Cdc42ep5, Cdca3,
Cdca5, Cdcp2, Cdh16, Cdh2, Cdh22, Cdh23, Cdh24, Cdh3, Cdh4, Cdhr18, Cdk1, Cdk10, Cdk11b, Cdk12, Cdk19, Cdk20, Cdk2ap1, Cdk5, Cdk6, Cdk9, Cdkal1, Cdkl2, Cdkl5, Cdnf, Cdr2,
Cds1, Cds2, Cdt1, Cdx4, Cdyl, Ceacam19, Ceacam3, Cecr2, Cela1, Celf3, Celf5, Celf6, Cemip, Cemip2, Cenatac, Cend1, Cenpn, Cenpo, Cenps, Cenpu, Cenpv, Cenpx, Cep104, Cep112, Cep162,
Cep170, Cep192, Cep290, Cep44, Cep55, Cep57l1, Cep70, Cep85, Cep95, Cercam, Cerkl, Cers1, Cers2, Cers4, Ces1e, Ces2e, Ces4a, Cfap206, Cfap251, Cfap298, Cfap44, Cfap45, Cfap46, Cfap53, Cfap73,
Cfap74, Cfap97d1, Cfc1, Cfi, Cfl2, Cgn, Cgnl1, Ch25h, Chad, Chaf1b, Chchd3, Chd2, Chd3, Chd4, Chd5, Chd6, Chd7, Chek1, Chia1, Chid1, Chkb, Chmp3, Chmp6, Chn1, Chn2,
Chp1, Chpf2, Chrdl1, Chrm1, Chrna4, Chrnb2, Chrnd, Chrng, Chst14, Chst15, Chst2, Chst8, Chst9, Chtf8, Chuk, Ciao1, Ciao3, Ciart, Cib4, Cibar1, Cideb, Cimap1b, Cip2a, Cirbp, Ciroz,
Cisd2, Cit, Cited1, Cited2, Cited4, Ciz1, Ckap4, Ckap5, Ckb, Cklf, Ckmt1, Cks1brt, Cks2, Clca2, Clca3a1, Clcf1, Clcn1, Clcn2, Clcn3, Clcn7, Clcnkb, Cldn13, Cldn15, Cldn34b3, Cldnd1,
Clec12a, Clec16a, Clec2h, Clec2i, Clec4a1, Clec4d, Clic1, Clic3, Clint1, Clip3, Clk2, Clpb, Clpsl2, Clspn, Clstn1, Clstn3, Clta, Cltc, Clxn, Cmah, Cmas, Cmc1, Cmc2, Cmip, Cmklr1,
Cmklr2, Cmpk1, Cmtm3, Cnbd2, Cnga1, Cnih2, Cnih3, Cnih4, Cnksr1, Cnmd, Cnn3, Cnnm3, Cnnm4, Cnot1, Cnot11, Cnot12, Cnpy2, Cnr2, Cntd1, Cntfr, Cntln, Cntn4, Cntnap2, Cntrl, Cntrob,
Coa3, Coa8, Cog1, Cog4, Cog7, Coil, Col13a1, Col17a1, Col18a1, Col1a1, Col1a2, Col25a1, Col26a1, Col27a1, Col2a1, Col7a1, Col9a1, Col9a2, Col9a3, Commd5, Comtd1, Cops3, Cops5, Cops6, Cops7b,
Cops9, Copz2, Coq2, Coq4, Coq6, Coq8a, Coq8b, Coro1b, Coro1c, Coro2a, Coro2b, Coro7, Cotl1, Cox14, Cox16, Cox17, Cox4i1, Cox6a1, Cox6a2, Cox6c, Cox7b2, Cox8c, Coxfa4, Cpa2, Cpa5,
Cped1, Cplane1, Cplane2, Cpne1, Cpne5, Cpne7, Cpne8, Cpne9, Cpox, Cpsf1, Cpsf4l, Cpsf7, Cpt2, Cpxm1, Cpz, Crabp1, Crabp2, Cracr2a, Crat, Crb2, Crcp, Crct1, Crebrf, Creld1, Crem,
Crhr1, Crim1, Crip2, Cript, Crispld2, Crlf3, Crmp1, Crnn, Crot, Crtc2, Crxos, Cry2, Cryba4, Crybg2, Crygn, Crym, Cryzl1, Csdc2, Csnk1a1, Csnk1e, Csnk2a1, Csnk2a2, Csnk2b, Cspg4, Cspg4b,
Cspg5, Cspp1, Csrp1, Csrp2, Cstb, Cstdc1, Ctbp1, Ctbp2, Ctc1, Ctcf, Ctcfl, Ctdnep1, Ctdspl, Ctdspl2, Cth, Ctif, Ctla2a, Ctnna1, Ctnna3, Ctnnal1, Ctnnb1, Ctnnbip1, Ctnnd1, Ctps2, Ctr9,
Ctrb1, Ctsa, Ctsd, Ctse, Cttn, Ctxn1, Ctxn3, Cuedc1, Cul1, Cul7, Cul9, Cux1, Cwf19l2, Cxcl10, Cxcl14, Cxcl16, Cxcl2, Cyb5a, Cyb5r3, Cyct, Cyfip1, Cygb, Cyp11b2, Cyp17a1, Cyp26b1,
Cyp27a1, Cyp2ab1, Cyp2b10, Cyp2c50, Cyp2s1, Cyp3a57, Cyp4b1, Cyp4f15, Cyp4f18, Cys1, Cysltr2, Cystm1, Cyth2, Cyth3, Cytl1, D1Pas1, D3Ertd751e, D430041D05Rik, D5Ertd579e, D630045J12Rik, D6Ertd527e, D830039M14Rik, D930048N14Rik, Dab1, Dab2ip,
Dach1, Dach2, Dalrd3, Dao, Dap3, Dapk2, Dars1, Dars2, Dbn1, Dbnl, Dbp, Dcaf11, Dcaf8, Dcc, Dcdc2a, Dcdc2b, Dclk1, Dclk2, Dclre1b, Dcp1a, Dcph1, Dcps, Dcst1, Dctn5, Dctn6,
Dctpp1, Dcun1d1, Dda1, Ddah2, Ddc, Ddhd1, Ddit3, Ddo, Ddost, Ddr1, Ddrgk1, Ddx19a, Ddx23, Ddx31, Ddx41, Ddx42, Ddx43, Ddx49, Ddx50, Ddx51, Ddx54, Ddx55, Ddx59, Decr2, Dedd,
Def8, Defb1, Defb21, Defb28, Defb30, Defb36, Defb42, Defb6, Degs1, Dennd2a, Dennd2d, Dennd3, Dennd4a, Dennd4b, Dennd5a, Dennd6b, Denr, Depdc1b, Dera, Derl2, Derpc, Des, Deup1, Dffa, Dgcr6,
Dgcr8, Dgkd, Dgkh, Dgkq, Dgkz, Dglucy, Dguok, Dhcr7, Dhodh, Dhps, Dhrs1, Dhrs13, Dhrs9, Dhtkd1, Dhx16, Dhx29, Dhx30, Dhx34, Dhx37, Diaph3, Dimt1, Dip2a, Dip2b, Dipk1a, Dipk1b,
Dis3l, Disp1, Dkk2, Dkk3, Dlec1, Dlg5, Dlgap5, Dlx2, Dlx3, Dlx4, Dmap1, Dmkn, Dmp1, Dmpk, Dmrt1, Dmtf1, Dnaaf19, Dnaaf5, Dnah17, Dnah7c, Dnai1, Dnai2, Dnai3, Dnai7, Dnaja1,
Dnaja4, Dnajb14, Dnajb4, Dnajb5, Dnajb6, Dnajb8, Dnajc11, Dnajc13, Dnajc18, Dnajc28, Dnajc5g, Dnajc8, Dnal1, Dnal4, Dnase1l1, Dnm1, Dnm2, Dnmt3a, Dnmt3b, Dnttip2, Dock1, Dock10, Dock7, Dohh, Dok1,
Dok2, Dok3, Dok7, Dolpp1, Dpf1, Dpf2, Dpf3, Dph7, Dpm1, Dpm3, Dpp6, Dpy19l3, Dpy19l4, Dpy30, Dpyd, Dpysl2, Dpysl5, Drc1, Drc4, Drc8, Drd3, Drd4, Dsp, Dst, Dtnb,
Dtwd2, Dtx2, Dtx3l, Duox2, Duoxa1, Duoxa2, Dusp1, Dusp11, Dusp13, Dusp14, Dusp15, Dusp26, Dusp4, Dusp7, Dux, Dync1h1, Dync1i2, Dynlrb1, Dynlt2b, Dynlt5, Dyrk4, Dysf, Dzip1, Dzip3, E130208F15Rik,
E2f8, Eaf1, Eaf2, Eapp, Ears2, Ece2, Echdc1, Echs1, Eci1, Ecm1, Ecpas, Ecscr, Eddm13, Edn3, Ednrb, Edrf1, Eea1, Eef1a1, Eef1akmt4, Eef1b2, Eef1g, Eef2, Eef2k, Eeig1, Eeig2,
Efcab12, Efcab14, Efcab5, Efcab6, Efemp2, Efhd2, Efna1, Efnb2, Efr3a, Efs, Eftud2, Egfl6, Egfl7, Egfl8, Egfr, Egln1, Egln2, Egr3, Ehbp1, Ehd4, Ehf, Ehmt1, Ehmt2, Eid1, Eif1,
Eif2ak4, Eif2b2, Eif2b3, Eif2d, Eif3b, Eif3h, Eif3i, Eif4a1, Eif4a3, Eif4e, Eif4g1, Eif4g2, Eif4h, Eif6, Elavl4, Elf2, Elf3, Elf5, Elk4, Ell, Elmo2, Elmod2, Eln, Elobl, Elovl6,
Elp5, Elp6, Emc1, Emc10, Emc7, Eme1, Emid1, Emilin1, Emilin2, Eml1, Emx1, En1, Endov, Engase, Eno1, Eno3, Eno4, Enpep, Entpd1, Entpd3, Entr1, Entrep1, Entrep3, Eogt, Epas1,
Epb41l1, Epb41l4b, Epb42, Epha10, Epha3, Epha8, Ephb2, Ephb3, Ephb6, Ephx3, Epm2aip1, Epn3, Epo, Epor, Eprs1, Eps15, Eps8l2, Epx, Erc1, Ercc1, Ercc2, Ercc5, Ercc6l2, Ercc8, Erg,
Ergic1, Ergic3, Eri1, Erich1, Ermap, Ermp1, Erp29, Esam, Esd, Espnl, Esrra, Esrrb, Esx1, Esyt2, Esyt3, Etfa, Etfb, Etfdh, Etl4, Etnk2, Ets1, Etv1, Etv2, Eva1a, Eva1b,
Evc2, Evi2b, Evi5l, Exd1, Exo5, Exoc3l4, Exoc4, Exosc7, Exosc8, Exosc9, Ext1, Ext2, Extl2, Extl3, Eya1, Eya2, Ezh1, Ezr, F10, F11, F11r, F13a1, F13b, F2r, F2rl3,
F3, F830045P16Rik, Fa2h, Faah, Faap20, Fah, Fahd1, Fam107b, Fam110a, Fam110b, Fam117a, Fam124a, Fam124b, Fam131a, Fam133b, Fam135a, Fam13a, Fam151a, Fam161a, Fam162a, Fam163a, Fam169a, Fam171a1, Fam171b, Fam174c,
Fam178b, Fam180a, Fam181a, Fam181b, Fam193a, Fam20c, Fam216a, Fam221a, Fam234b, Fam25a, Fam32a, Fam43b, Fam53b, Fam72a, Fam81a, Fam98c, Fanca, Fancc, Farsb, Fasl, Fasn, Fastk, Fastkd1, Fat1, Fau,
Faxc, Fbl, Fblim1, Fbll1, Fbln2, Fbn1, Fbxl12, Fbxl18, Fbxl2, Fbxo17, Fbxo21, Fbxo22, Fbxo27, Fbxo30, Fbxo33, Fbxo36, Fbxo38, Fbxo42, Fbxo44, Fbxo5, Fbxo6, Fbxo7, Fbxo8, Fbxw11, Fbxw2,
Fbxw21, Fbxw27, Fbxw4, Fbxw5, Fbxw7, Fbxw9, Fcgbp, Fcho1, Fcmr, Fcrlb, Fdft1, Fdps, Fdx2, Fdxacb1, Fech, Fem1al, Fem1b, Fer1l4, Fermt3, Ferry3, Fev, Fezf1, Ffar3, Fgd2, Fgd3,
Fgd4, Fgd6, Fgf1, Fgf10, Fgf22, Fgf8, Fgf9, Fgfbp1, Fgfr1, Fgfr1op2, Fgfr2, Fggy, Fh1, Fhdc1, Fhip1a, Fhl1, Fhl3, Fhl4, Fibp, Filip1, Fkbp14, Fkbp15, Fkbp1a, Fkbp8, Flcn,
Flg2, Fli1, Flii, Flnc, Flot1, Flot2, Flrt1, Fmc1, Fmn1, Fmnl1, Fmnl3, Fmo4, Fn1, Fn3krp, Fnbp1l, Fndc1, Fndc10, Fndc11, Fndc3a, Fndc7, Fndc8, Fnip1, Fnip2, Fntb, Focad,
Foxa3, Foxe3, Foxf2, Foxj3, Foxl1, Foxm1, Foxn3, Foxp1, Foxred2, Frem1, Frem3, Frg1, Frg2f1, Frk, Frmd4a, Frmd4b, Frmd6, Frrs1, Frs2, Fryl, Frzb, Fsbp, Fscn1, Fscn2, Fstl1,
Fto, Ftsj3, Fubp1, Fuca1, Furin, Fut7, Fut8, Fv1, Fxr2, Fxyd4, Fyco1, Fyn, Fzd2, Fzd6, Fzd7, Fzr1, G2e3, G3bp1, G3bp2, Gabarapl2, Gabbr1, Gabpb2, Gabrg1, Gabrr2, Gadd45g,
Gal3st2c, Gal3st4, Gale, Galk2, Galnt1, Galnt10, Galnt14, Galnt16, Galnt17, Galnt2, Galnt7, Galp, Galr2, Gamt, Ganc, Gapdhs, Gapvd1, Gar1, Garem1, Garin1a, Garin5a, Garin5b, Garnl3, Gart, Gas2l1,
Gas6, Gas7, Gata3, Gatad2b, Gatc, Gbf1, Gbgt1, Gbp4, Gbp5, Gbp6, Gbp9, Gbx2, Gca, Gcc1, Gcc2, Gcfc2, Gcgr, Gchfr, Gclm, Gcn1, Gdf1, Gdf3, Gdf9, Gdpd5, Gem,
Gemin7, Get3, Gfap, Gga3, Ggact, Ggcx, Ggh, Ggnbp1, Ggt1, Ghr, Ghrl, Ghsr, Gid4, Gigyf1, Gin1, Ginm1, Gipc2, Git1, Git2, Gjb3, Gjb6, Gk, Gk5, Gla, Gle1,
Gli1, Glis2, Glis3, Glmp, Glp1r, Glp2r, Glrx5, Gls2, Glt8d2, Gltd3, Gltpd2, Glul, Gm10306, Gm10308, Gm10337, Gm10401, Gm1043, Gm10642, Gm10644, Gm10699, Gm10715, Gm10717, Gm10718, Gm10720, Gm10722,
Gm10775, Gm10800, Gm10801, Gm10840, Gm10959, Gm10974, Gm11042, Gm1110, Gm11168, Gm11444, Gm11627, Gm11992, Gm12185, Gm12253, Gm13274, Gm14137, Gm17078, Gm19684, Gm20431, Gm20441, Gm20449, Gm20537, Gm20538, Gm20661, Gm20696,
Gm20708, Gm21738, Gm21958, Gm21974, Gm2381, Gm28042, Gm28047, Gm29427, Gm37388, Gm4131, Gm42688, Gm42878, Gm42906, Gm43302, Gm49486, Gm5447, Gm5475, Gm5627, Gm6899, Gm7008, Gm7361, Gm9776, Gm9817, Gm9821, Gm9918,
Gm9949, Gm9996, Gmeb1, Gmfg, Gmip, Gmppb, Gmpr2, Gna11, Gna13, Gna15, Gnas, Gnat1, Gnat2, Gnb2, Gnb3, Gne, Gng13, Gng5, Gng7, Gngt2, Gnpat, Gnpda1, Gnpnat1, Golga2, Golgb1,
Golim4, Golm2, Golph3l, Got1, Got2, Gp1ba, Gp9, Gpaa1, Gpat4, Gpatch3, Gpatch8, Gpbp1l1, Gpc3, Gpd1l, Gpi1, Gpld1, Gpn3, Gpr107, Gpr12, Gpr139, Gpr152, Gpr153, Gpr157, Gpr15lg, Gpr26,
Gpr3, Gpr35, Gpr55, Gpr61, Gpr62, Gpr63, Gpr68, Gpr83, Gpr88, Gprc5c, Gprin3, Gps1, Gps2, Gpsm1, Gpsm2, Gpt, Gpx4, Gpx8, Gramd2b, Gramd4, Grap2, Grb14, Grb2, Grcc10, Greb1,
Grhl1, Gria2, Grid2ip, Grifin, Grik5, Grin1, Grin2a, Grin3b, Grip2, Grk1, Grk4, Grm2, Grm4, Grn, Grp, Grpel1, Gsap, Gsg1l2, Gskip, Gspt1, Gstm6, Gstt2, Gstt3, Gtf2e2, Gtf2f1,
Gtf2h3, Gtf2h4, Gtf2i, Gtf2ird1, Gtf2ird2, Gtf3c5, Gtf3c6, Gtpbp2, Gtpbp3, Gtpbp4, Gtpbp6, Gucd1, Gucy1b1, Gucy1b2, Guk1, Gulo, Gypa, Gypc, H1f1, H1f10, H1f8, H2-Ab1, H2-DMb2, H2-K1, H2-M1,
H2-T10, H2ac11, H2ac13, H2ac20, H2ac21, H2ac22, H2ac23, H2ac25, H2ac4, H2ac6, H2ac7, H2ac8, H2bc18, H2bc21, H3-3a, H3c1, H3c2, H4c1, H60b, H6pd, Habp2, Hadhb, Hagh, Hand1, Hap1,
Has1, Has3, Haus2, Haus3, Haus5, Haus8, Hax1, Hbp1, Hbs1l, Hc, Hcar1, Hcfc1, Hck, Hdac1, Hdac11, Hdac4, Hdac5, Hdac7, Hdgf, Hdgfl2, Heatr4, Heatr9, Hectd1, Helq, Helz,
Hemgn, Herc3, Hes1, Hes5, Hes6, Hexb, Hexd, Hexim1, Hgfac, Hgs, Hhex, Hid1, Hif3a, Higd1b, Higd1c, Hint2, Hint3, Hip1, Hipk1, Hist1h2ap, Hivep3, Hjurp, Hk1, Hk2, Hkdc1,
Hlcs, Hltf, Hmbs, Hmcn2, Hmga2, Hmgb1, Hmgxb3, Hmox1, Hmx1, Hnrnpa2b1, Hnrnpc, Hnrnph1, Hnrnph2, Hnrnph3, Hnrnpk, Hnrnpl, Hnrnpr, Homer1, Homez, Hook1, Hoxa11, Hoxa3, Hoxa7, Hoxb13, Hoxb3,
Hoxb5, Hoxb6, Hoxb7, Hoxb9, Hoxc5, Hoxd10, Hoxd4, Hoxd8, Hpca, Hpcal4, Hpn, Hps1, Hps4, Hrct1, Hrg, Hrk, Hs1bp3, Hs3st1, Hs3st5, Hs6st1, Hs6st3, Hsbp1, Hsd11b2, Hsd17b8, Hsd3b6,
Hsd3b7, Hsp90aa1, Hspa13, Hspa1b, Hspa5, Hspb3, Hspb6, Hspb8, Hspb9, Hspe1, Hspg2, Htatip2, Htr1b, Htr1d, Htr2a, Htr3b, Htra3, Hvcn1, Hyal1, Hycc1, Hykk, Iars1, Icam1, Icam2, Icam4,
Ice2, Id1, Id3, Idh1, Idnk, Ids, Idua, Iffo1, Iffo2, Ifi206, Ifitm1, Ifitm5, Ifna13, Ifnlr1, Ifrd1, Ifrd2, Ift122, Ift140, Ift22, Ift27, Ift46, Iftap, Igf1, Igf1r, Igf2,
Igf2bp1, Igf2bp2, Igf2bp3, Igfbp2, Igfbp4, Igfbp6, Igfn1, Ighg2b, Ighm, Ighmbp2, Ighv1-11, Ighv1-4, Ighv1-67, Ighv9-4, Igkv4-57, Igkv4-70, Igkv7-33, Iglon5, Igsf11, Igsf8, Igsf9, Ihh, Ik, Ikbkb, Ikbke,
Ikzf2, Il10ra, Il11, Il11ra1, Il12rb1, Il12rb2, Il15ra, Il16, Il17c, Il17d, Il19, Il1a, Il1b, Il1r2, Il27ra, Il31, Il4, Il6, Il6st, Il7, Il9r, Ildr1, Ilrun, Impdh2, Inafm1,
Inf2, Ing1, Ing5, Inha, Inhbe, Inhca, Inka1, Inmt, Ino80, Inpp4a, Inpp5a, Inpp5b, Inpp5d, Inpp5k, Insig1, Insl3, Insl6, Insm2, Ints12, Ints3, Ints5, Ints6, Ints9, Intu, Ipmk,
Ipo11, Ipo13, Ipo5, Ipp, Iqce, Iqcf4, Iqcf5, Iqgap2, Iqgap3, Iqsec1, Iqsec2, Iqub, Irag1, Irak1bp1, Irak2, Irak3, Irf2bp2, Irf3, Irf5, Irf9, Irs4, Irx5, Isca1, Isg20, Isl1,
Islr2, Isoc2a, Ist1, Itga1, Itga2b, Itga4, Itga5, Itgam, Itgav, Itgb3, Itgb5, Itm2a, Itm2b, Itpk1, Itpkb, Itpr1, Itpr2, Itprid2, Itprip, Itpripl1, Itsn1, Ivd, Ivns1abp, Izumo1, Izumo1r,
Jade1, Jade2, Jak1, Jakmip3, Jarid2, Jkamp, Jkampl, Jmjd6, Jmjd7, Jmjd8, Josd2, Jph1, Jph2, Jph3, Jph4, Jpt1, Junb, Jup, Kalrn, Kansl1, Kansl3, Kat2b, Kat6a, Kat6b, Kat7,
Katnal1, Katnal2, Katnip, Kazald1, Kazn, Kbtbd11, Kbtbd4, Kbtbd7, Kbtbd8, Kcmf1, Kcnab2, Kcnab3, Kcnb2, Kcnc3, Kcnd1, Kcnd3, Kcne1, Kcnh2, Kcnh3, Kcnip2, Kcnj3, Kcnj4, Kcnj5, Kcnj6, Kcnj9,
Kcnk1, Kcnk2, Kcnmb3, Kcnq5, Kcns2, Kcnt1, Kcp, Kctd12, Kctd17, Kctd18, Kctd20, Kctd21, Kdelr1, Kdm1a, Kdm1b, Kdm2b, Kdm3a, Kdm3b, Kdm4a, Kdm4b, Kdm6a, Kdm6b, Kdsr, Keap1, Kel,
Khsrp, Kiaa0100, Kiaa1522, Kif12, Kif1b, Kif21b, Kif2a, Kif2b, Kif3b, Kifc1, Kifc3, Kifc5b, Kirrel2, Kirrel3, Kit, Klc1, Klc3, Klf10, Klf13, Klf16, Klf3, Klf4, Klhdc4, Klhl10, Klhl2,
Klhl20, Klhl21, Klhl35, Klhl4, Klhl6, Klk11, Klrd1, Kmt2a, Kmt2b, Kmt5a, Kmt5b, Kndc1, Knl1, Knop1, Kpna4, Kpna6, Kpna7, Kptn, Krt10, Krt13, Krt18, Krt19, Krt23, Krt42, Krt76,
Krt8, Krtap10-34, Krtap10-4, Krtap12-23, Krtap3-1, Krtdap, Ksr1, Kyat1, Kyat3, L3hypdh, L3mbtl1, Lag3, Lama4, Lama5, Lamb3, Lamtor3, Lamtor5, Large2, Lars1, Lasp1, Lat2, Lbhd1, Lbp, Lbr, Lca5,
Lce1d, Lclat1, Lcn12, Lcn3, Lcn6, Lcorl, Lcp1, Ldaf1, Ldb1, Ldc1, Ldha, Ldlrad1, Ldlrad3, Ldlrad4, Ldlrap1, Lefty1, Lefty2, Lenep, Leng8, Leprot, Lgals12, Lgals4, Lgals9, Lgi4, Lgr4,
Lgsn, Lhb, Lhfpl2, Lhpp, Lhx3, Lhx5, Lhx6, Lias, Lig1, Limd1, Limd2, Lime1, Limk1, Limk2, Lims2, Lin28a, Lingo2, Lins1, Litaf, Lix1, Lix1l, Llgl2, Lmbr1, Lmbrd2, Lmna,
Lmnb2, Lmntd2, Lmo2, Lmo3, Lmod3, Lmtk3, Lnpep, Lonrf1, Lox, Loxhd1, Loxl1, Loxl3, Lpar1, Lpcat1, Lpcat2, Lpcat4, Lpin1, Lpin2, Lpin3, Lpl, Lrba, Lrch1, Lrch3, Lrch4, Lrfn4,
Lrig1, Lrp1, Lrp2bp, Lrp4, Lrr1, Lrrc1, Lrrc10b, Lrrc15, Lrrc18, Lrrc2, Lrrc24, Lrrc26, Lrrc27, Lrrc28, Lrrc32, Lrrc41, Lrrc42, Lrrc45, Lrrc4c, Lrrc57, Lrrc61, Lrrc73, Lrrc75a, Lrrc8a, Lrrc8d,
Lrrfip2, Lrrk2, Lrrn4, Lrsam1, Lrtm2, Lrwd1, Lsm1, Lsp1, Lss, Lta, Ltbp1, Ltbp2, Ltf, Ltk, Luzp1, Luzp2, Lxn, Ly6a, Ly6e, Lypd1, Lypd5, Lypd6, Lypd9, Lyset, Lyz3,
Lyzl4, Lztr1, Lzts3, M1ap, Macf1, Maco1, Macrod1, Macrod2, Macroh2a1, Mad1l1, Mad2l2, Madd, Maea, Maf1, Mafa, Mafg, Mafk, Mageb3, Maged2, Magi1, Mak, Mak16, Malt1, Man1c1, Man2a1,
Man2a2, Man2b2, Man2c1, Maneal, Mansc1, Map1lc3b, Map2k2, Map2k3, Map2k7, Map3k10, Map3k12, Map3k14, Map3k3, Map3k5, Map3k6, Map4, Map4k2, Map4k4, Map7d1, Mapk1, Mapk10, Mapk11, Mapk12, Mapk3, Mapk8ip1,
Mapk8ip2, Mapk8ip3, Mapkapk3, Mapkapk5, Mapkbp1, Mapre3, Mapt, Marchf1, Marchf2, Marchf8, Mark2, Mark4, Mars1, Marveld3, Mas1, Mast1, Mast2, Mast4, Mastl, Mat1a, Mat2b, Matcap1, Matk, Matr3, Mavs,
Mb, Mbd4, Mbd5, Mbd6, Mbnl1, Mboat1, Mboat7, Mbtps1, Mcam, Mcc, Mcemp1, Mcf2l, Mchr1, Mcm10, Mcm7, Mcm8, Mcoln1, Mcoln2, Mcph1, Mcpt2, Mcpt8, Mdc1, Mdfi, Mdh1, Mdk,
Mdm4, Mea1, Mecr, Med1, Med10, Med11, Med13, Med13l, Med18, Med25, Med26, Mef2a, Megf11, Megf8, Mei1, Meioc, Meiosin, Meis2, Men1, Mep1b, Mepce, Mest, Metap1d, Metap2, Mettl1,
Mettl13, Mettl17, Mettl2, Mettl22, Mettl3, Mettl6, Mex3a, Mex3b, Mfap4, Mfap5, Mff, Mfn2, Mfng, Mfsd11, Mfsd6, Mga, Mgat4b, Mgat5b, Mical1, Micall1, Micall2, Micos10, Micu2, Mideas, Mief1,
Mief2, Mier1, Mier2, Mif4gd, Miga2, Miip, Milr1, Minar1, Mindy3, Mip, Mis12, Mknk1, Mknk2, Mks1, Mlc1, Mlh1, Mlip, Mlph, Mlst8, Mlxipl, Mmaa, Mmgt2, Mmp11, Mmp14, Mmp15
